# endolymphatic sac

Organism: Danio rerio
Source: ZFIN single-gene phenotypes, by affected structure or process
Aspect: zebrafish anatomy

Pouch at the end of the endolymphatic duct that helps regulates pressure on the inner ear. The endolymphatic sac is separated from the endolymphatic duct by a dynamic lamellar barrier.  The lamellar barrier is composed of long, thin lamellar sheets that form tongue-and-groove structure or interwoven broadly overlapping structures. In adults, the endolymphatic duct and sac are partially encased within the temporal bone such that the distal end of the endolymphatic sac protrudes out of the temporal bone into the cranial cavity .

Genes whose perturbation gives this phenotype (1):
- lmx1bb (LIM homeobox transcription factor 1, beta b): (apical region closed) lmx1bb<jj410/jj410> ZDB-PUB-180622-24; (epithelium increased thickness) lmx1bb<jj410/jj410>; hm30Tg ZDB-PUB-180622-24; (epithelium thickness) lmx1bb<jj410/jj410>; hm30Tg ZDB-PUB-180622-24; 4 more

Identifier: ZFA:0005912
Parent terms: is a anatomical entity; is a portion of tissue; part of inner ear
